CLOFIBRATE
Homo sapiens, Probes & Drugs

Targets (12):
- ABCB11 (ATP binding cassette subfamily B member 11): biochemical pActivity 4.22; cellular pActivity 4.15
- AMPC: biochemical pActivity 5.25
- CHRM1 (cholinergic receptor muscarinic 1): biochemical pActivity 8.2
- CYP1A2 (cytochrome P450 family 1 subfamily A member 2): biochemical pActivity 4.9
- CYP3A4 (cytochrome P450 family 3 subfamily A member 4): biochemical pActivity 5.0
- FABP1 (fatty acid binding protein 1): biochemical pActivity 5.11
- FTL (ferritin light chain): biochemical pActivity 4.45
- HTR2A (5-hydroxytryptamine receptor 2A): biochemical pActivity 4.97
- LPL (lipoprotein lipase): activator
- PMP22 (peripheral myelin protein 22): biochemical pActivity 4.07
- PPARA (peroxisome proliferator activated receptor alpha): agonist; biochemical pActivity 4.25; drug target
- TSHR (thyroid stimulating hormone receptor): biochemical pActivity 5.6
